# aortic dissection

Organism: Mus musculus
Source: Alliance of Genome Resources disease annotations
Evidence codes: IEA electronic annotation; TAS traceable author statement

An aortic disease that is characterized by tearing of the intimal layer of the aorta resulting in separation of the layers of the aortic wall.

Associated genes (11):
- Best3 (bestrophin 3): implicated, TAS (Best3<tm1.1Zhoj>) PMID:37203562
- Ephb1 (Eph receptor B1): marker via orthology, IEA based on EPHB1 (Hsa)
- Kif6 (kinesin family member 6): implicated via orthology, IEA based on KIF6 (Hsa)
- H19 (H19, imprinted maternally expressed transcript): marker via orthology, IEA based on H19 (Hsa)
- Spp1 (secreted phosphoprotein 1): marker via orthology, IEA based on SPP1 (Hsa)
- Nono (non-POU-domain-containing, octamer binding protein): marker via orthology, IEA based on NONO (Hsa)
- Mir145a (microRNA 145a): marker via orthology, IEA based on MIR145 (Hsa)
- Efemp2 (epidermal growth factor-containing fibulin-like extracellular matrix protein 2): marker via orthology, IEA based on EFEMP2 (Hsa)
- Acta1 (actin alpha 1, skeletal muscle): marker via orthology, IEA based on ACTA1 (Hsa)
- Fbn1 (fibrillin 1): implicated, TAS (Fbn1<em1Kkim>) PMID:40365676
- Mir143 (microRNA 143): marker via orthology, IEA based on MIR143 (Hsa)

Identifier: DOID:0080685
Synonyms: acute aortic dissection; acute aortic dissections; aortic dissections
Parent terms: is a aortic disease
